Organism: Mus musculus
Source: miEAA, GO Annotations indirect mature

microRNAs (4):
mmu-miR-136-5p, mmu-miR-15a-5p, mmu-miR-24-3p, mmu-miR-541-5p

microRNA set: protein transport into membrane raft (GO:0032596)
